microRNA set: GNL3L
Species: Homo sapiens
Database: miEAA, miRTarBase mature

microRNAs (99):
- hsa-miR-8062
- hsa-miR-4719
- hsa-miR-4252
- hsa-miR-132-3p
- hsa-miR-6880-5p
- hsa-miR-4722-3p
- hsa-miR-6864-3p
- hsa-miR-5586-3p
- hsa-miR-340-3p
- hsa-miR-6827-3p
- hsa-miR-184
- hsa-miR-6748-3p
- hsa-miR-4463
- hsa-miR-4536-5p
- hsa-miR-940
- hsa-miR-6776-5p
- hsa-miR-873-3p
- hsa-miR-6086
- hsa-miR-34b-3p
- hsa-miR-5580-3p
- hsa-miR-6513-5p
- hsa-miR-1262
- hsa-miR-582-3p
- hsa-miR-4768-3p
- hsa-miR-186-5p
- hsa-miR-505-3p
- hsa-miR-6727-3p
- hsa-miR-4433a-3p
- hsa-miR-15b-5p
- hsa-miR-648
- hsa-miR-6840-3p
- hsa-miR-4298
- hsa-miR-377-5p
- hsa-miR-4722-5p
- hsa-miR-382-5p
- hsa-miR-6516-5p
- hsa-miR-7161-5p
- hsa-miR-5699-3p
- hsa-miR-450a-1-3p
- hsa-miR-6513-3p
- hsa-miR-506-3p
- hsa-miR-660-3p
- hsa-miR-6736-5p
- hsa-miR-542-3p
- hsa-miR-887-5p
- hsa-miR-485-5p
- hsa-miR-124-3p
- hsa-miR-4421
- hsa-miR-6807-5p
- hsa-miR-6499-3p
- hsa-miR-4254
- hsa-miR-6884-5p
- hsa-miR-7846-3p
- hsa-miR-5690
- hsa-miR-6849-3p
- hsa-miR-122-5p
- hsa-miR-890
- hsa-miR-589-5p
- hsa-miR-16-5p
- hsa-miR-6851-5p
- hsa-miR-7977
- hsa-miR-6808-5p
- hsa-miR-3714
- hsa-miR-150-3p
- hsa-miR-4257
- hsa-miR-3926
- hsa-miR-4695-5p
- hsa-miR-495-5p
- hsa-miR-1243
- hsa-miR-92b-5p
- hsa-miR-6742-3p
- hsa-miR-6893-5p
- hsa-miR-665
- hsa-miR-3122
- hsa-miR-6732-3p
- hsa-miR-504-5p
- hsa-miR-342-3p
- hsa-miR-3910
- hsa-miR-4786-5p
- hsa-miR-3190-5p
- hsa-miR-759
- hsa-miR-4308
- hsa-miR-3133
- hsa-miR-455-3p
- hsa-miR-1976
- hsa-miR-7847-3p
- hsa-miR-4683
- hsa-miR-548u
- hsa-miR-155-5p
- hsa-miR-3913-5p
- hsa-miR-4793-3p
- hsa-miR-1302
- hsa-miR-4279
- hsa-miR-1261
- hsa-miR-6747-3p
- hsa-miR-4797-5p
- hsa-miR-4701-3p
- hsa-miR-3672
- hsa-miR-129-5p
